Organism: Homo sapiens
Source: Rat Genome Database disease ontology annotations
Evidence codes: IAGP association of genotype and phenotype

Genes annotated directly (1):
- UQCRC2 (ubiquinol-cytochrome c reductase core protein 2): IAGP from OMIM; IAGP from ClinVar PMID:25741868; IAGP from ClinVar PMID:36509339

Disease: mitochondrial complex III deficiency nuclear type 5
A mitochondrial complex III deficiency characterized by neonatal onset of severe metabolic acidosis associated with hyperammonemia and hypoglycemia and that has material basis in homozygous mutation in the UQCRC2 gene on chromosome 16p12.
Identifier: DOID:0080114
Synonyms: MC3DN5; UQCRC2-RELATED CONDITION
Parent terms: is a mitochondrial complex III deficiency
